MSpppaa
Caenorhabditis elegans, Alliance of Genome Resources curated wild-type expression

embryonic cell

Identifier: WBbt:0006734
Parent terms: is a embryonic cell

Genes expressed here (3):
- egl-18 (Putative transcription factor egl-18): (Nematoda Life Stage, in situ reporter) PMID:11532911
- elt-6 (Transcription factor elt-6): (Nematoda Life Stage, in situ reporter) PMID:11532911
- hlh-2 (Helix-loop-helix protein hlh-2): (Nematoda Life Stage, immunohistochemistry) PMID:9187144
